GO term: intracellular calcium ion homeostasis
Species: Rattus norvegicus
Database: Gene Ontology annotations
Description: A homeostatic process involved in the maintenance of a steady state level of calcium ions within a cell.
Identifier: GO:0006874
Synonyms: cellular calcium ion homeostasis
Parent terms: is a intracellular monoatomic cation homeostasis; is a calcium ion homeostasis
Child terms with annotated genes: Golgi calcium ion homeostasis (2); endoplasmic reticulum calcium ion homeostasis (29); regulation of cytosolic calcium ion concentration (83); mitochondrial calcium ion homeostasis (30)
Aspect: biological process
Evidence codes: IBA biological aspect of ancestor; IDA direct assay; IEA electronic annotation; IGI genetic interaction; IMP mutant phenotype; ISO sequence orthology; ISS sequence or structural similarity; NAS non-traceable author statement; TAS traceable author statement

Genes annotated directly (37):
- Calb2 (calbindin 2): involved in, ISS; ISO
- Ryr1 (ryanodine receptor 1): involved in, IEA
- Grin2b (glutamate ionotropic receptor NMDA type subunit 2B): involved in, IMP PMID:20168047
- Herpud1 (homocysteine inducible ER protein with ubiquitin like domain 1): involved in, IMP PMID:15102845
- Edn1 (endothelin 1): involved in, IBA; IEA; ISO
- Slc24a3 (solute carrier family 24 member 3): acts upstream of or within, ISO | involved in, NAS PMID:11294880; IBA
- Casr (calcium-sensing receptor): involved in, IDA PMID:12065312; IDA (occurs in kidney) PMID:22886306; IBA; IEA; 1 more
- S100vp (S100 calcium-binding protein, ventral prostate): involved in, IDA PMID:16444689
- Slc8a1 (solute carrier family 8 member A1): acts upstream of or within, IGI with Slc8a2, Slc8a3 (occurs in trigeminal ganglion; occurs in neuron) PMID:23628073 | involved in, IMP PMID:12234816; IBA; IEA
- Rgn (regucalcin): involved in, IDA PMID:16786169
- Pth (parathyroid hormone): acts upstream of or within, IDA PMID:9832460; ISO | involved in, IDA PMID:9832460; IEA; IBA
- Dmpk (DM1 protein kinase): involved in, IBA; ISO
- Atp2c1 (ATPase secretory pathway Ca2+ transporting 1): involved in, IMP PMID:14747290; ISS; IBA; IEA; 1 more
- Atp13a2 (ATPase cation transporting 13A2): involved in, IBA; IEA; ISO
- Eif3e (eukaryotic translation initiation factor 3 subunit E): involved in, IMP PMID:23737983
- Pgm1 (phosphoglucomutase 1): involved in, TAS PMID:8903405
- Dhrs7c (dehydrogenase/reductase 7C): involved in, ISS; IBA; IEA; ISO
- Slc8a2 (solute carrier family 8 member A2): acts upstream of or within, IDA PMID:22561287; IGI with Slc8a3, Slc8a1 (occurs in trigeminal ganglion; occurs in neuron) PMID:23628073; ISO | involved in, IBA; ISO
- Cartpt (CART prepropeptide): involved in, IDA PMID:27338624
- Ccl12 (C-C motif chemokine ligand 12): involved in, IEA
- Ccr2 (C-C motif chemokine receptor 2): involved in, IDA PMID:15978006
- Stc1 (stanniocalcin 1): involved in, TAS PMID:12239104; IBA; IEA; ISO
- Ccl3 (C-C motif chemokine ligand 3): involved in, ISS; ISO
- Ryr2 (ryanodine receptor 2): involved in, IEA; ISS; ISO
- Grin1 (glutamate ionotropic receptor NMDA type subunit 1): acts upstream of or within, ISO | involved in, IEA
- Atp2a3 (ATPase sarcoplasmic/endoplasmic reticulum Ca2+ transporting 3): involved in, IBA; ISO
- Stc2 (stanniocalcin 2): acts upstream of or within, IMP PMID:21746875; ISO | involved in, IBA
- Trdn (triadin): involved in, NAS PMID:10713145; IMP PMID:18845610
- Atp2a2 (ATPase sarcoplasmic/endoplasmic reticulum Ca2+ transporting 2): acts upstream of or within, ISO | involved in, IBA; ISO
- C5 (complement C5): involved in, IDA PMID:10532591
- Ryr3 (ryanodine receptor 3): acts upstream of or within, ISO | involved in, IEA
- Ccl2 (C-C motif chemokine ligand 2): involved in, IDA PMID:15978006
- Slc8a3 (solute carrier family 8 member A3): acts upstream of or within, IDA PMID:22561287; IGI with Slc8a2, Slc8a1 (occurs in trigeminal ganglion; occurs in neuron) PMID:23628073; ISO | involved in, IBA; IEA; ISO
- Pln (phospholamban): acts upstream of or within, ISO | involved in, ISS; IEA; ISO
- Atp2b1 (ATPase plasma membrane Ca2+ transporting 1): involved in, ISS; ISO
- Pygm (glycogen phosphorylase, muscle associated): involved in, IDA PMID:8810099
- Cav1 (caveolin 1): acts upstream of or within, ISO | involved in, IMP PMID:17337601

Genes annotated directly: involved in, IEA; ISO (11):
Gcm2, Htr2a, Stim2, Tpcn2, Trpa1, Slc30a1, Cdh5, Atp1b1, Nppc, Pkhd1, Cd40

Genes annotated directly: acts upstream of or within, ISO | involved in, IBA (7):
- Atp13a4 (ATPase 13A4)
- Cherp (calcium homeostasis endoplasmic reticulum protein)
- Edn3 (endothelin 3)
- Pth1r (parathyroid hormone 1 receptor)
- Slc24a1 (solute carrier family 24 member 1)
- Slc24a2 (solute carrier family 24 member 2)
- Slc24a4 (solute carrier family 24 member 4)

Genes annotated directly: involved in, IBA (8):
Atp13a1 Atp13a5 Atp2a1 Atp2c2 Edn2 Slc24a5 Slc8b1 Stim1

Genes annotated directly: involved in, ISO (16):
Vps54 Ccr1 Htr2b Nptn Casq2 Drd3 Drd4 Ank2 Tmem203 Sppl2c Chrna7 Slc10a7 Ednra Ccl5 Htr2c Drd2

Genes annotated directly: acts upstream of or within, ISO (28):
Spp1, Pik3cb, Grik2, Sypl2, Cacna1c, Bcl2, Kel, Trpm8, Anxa7, Xk, Atf4, Apoe, Vdr, Atp2b2, Calca, Umod, Inpp4b, Tgfb1, Csrp3, Prkcb, Hexb, Ctrc, Gpr12, Cacna1f, Prkca,
Tnni3, Sv2a, Psen1

Genes annotated directly: involved in, ISS; IEA; ISO (5):
- Trpv4 (transient receptor potential cation channel, subfamily V, member 4)
- Atp2b4 (ATPase plasma membrane Ca2+ transporting 4)
- Stoml2 (stomatin like 2)
- Vapb (VAMP associated protein B and C)
- Rmdn3 (regulator of microtubule dynamics 3)

Further genes annotated to more specific terms (115):
AABR07005775.1, Adcy8, Adora1, Afg3l2, Anxa6, App, Asph, Atp2b3, Bak1, Bax, Bnip3, Bok, C1h19orf12, Cacna1a, Cacna1b, Cacna1d, Cacna1e, Cacnb2, Cacnb4, Calb1, Calcb, Camk2d, Cav2, Cav3, Ccdc47,
Cdh23, Cdk5, Chga, Clcc1, Cln3, Cnga1, Cngb1, Cnr1, Cul5, Disc1, Dmtn, ENSRNOG00000066493, ENSRNOG00000066670, Erc1, Erc2, F2, Fto, Fxn, Fxyd1, Fzd9, Gper1, Gpr3, Grid2ip, Grin2a, Grina,
Hcrtr1, Hcrtr2, Hrc, Htr1b, Immt, Itpr1, Kcnh1, Kcnk16, Kctd17, Letm1, LOC120098270, Maip1, Marcksl1, Mcu, Mcub, Mcur1, Mfn2, Micu1, Micu2, Micu3, Myh7b, Myo5a, Ncs1, Nol3, Npy,
Npy1r, Ntrk2, Osbpl2, P2rx1, P2rx2, P2ry1, P2ry2, P2ry4, Pacs2, Pdzd8, Pml, Prkce, Psen2, Rap1gds1, Rimbp2, Selenok, Slc25a23, Slc25a27, Slc35g1, Sv2b, Synpo, Tex101, Tgm2, Thada, Tmbim6,
Tmco1, Tmem165, Tmem178a, Tmem64, Tmtc4, Trpc1, Trpc2, Trpc3, Trpc4, Trpc7, Tspoap1, Wfs1, Wnt5a, Xndc1n, Ywhae
